# Abnormal Enterocyte Physiology MP:0008882

Organism: Mus musculus
Source: Enrichr library MGI Mammalian Phenotype Level 4 2024
Set type: genes associated with a phenotype
Resource: http://www.informatics.jax.org/

Genes (11):
- Arhgap17 (Rho GTPase activating protein 17)
- Btbd8 (BTB domain containing 8)
- Cdh1 (cadherin 1)
- Clock (clock circadian regulator)
- Epcam (epithelial cell adhesion molecule)
- Esr2 (estrogen receptor 2 (beta))
- Myd88 (myeloid differentiation primary response gene 88)
- Myc (Myc proto-oncogene, bHLH transcription factor)
- Prap1 (proline-rich acidic protein 1)
- Thra (thyroid hormone receptor alpha)
- Ticam1 (TIR domain containing adaptor molecule 1)
